Organism: Homo sapiens
Source: MSigDB 2026.2.Hs, GO cellular component

Members (114):
- PSMC1 (proteasome 26S subunit, ATPase 1)
- PSMD3 (proteasome 26S subunit, non-ATPase 3)
- F8 (coagulation factor VIII)
- DNAJB2 (DnaJ heat shock protein family (Hsp40) member B2)
- PSME4 (proteasome activator subunit 4)
- PSMA3 (proteasome 20S subunit alpha 3)
- SEM1 (SEM1 26S proteasome subunit)
- FCN3 (ficolin 3)
- F12 (coagulation factor XII)
- GPAA1 (glycosylphosphatidylinositol anchor attachment 1)
- PSMD7 (proteasome 26S subunit, non-ATPase 7)
- PSME2 (proteasome activator subunit 2)
- PSMC2 (proteasome 26S subunit, ATPase 2)
- CASP6 (caspase 6)
- PSMD4 (proteasome 26S subunit ubiquitin receptor, non-ATPase 4)
- PLAU (plasminogen activator, urokinase)
- PSMD2 (proteasome 26S subunit ubiquitin receptor, non-ATPase 2)
- PSMA4 (proteasome 20S subunit alpha 4)
- MASP2 (MBL associated serine protease 2)
- PSMB11 (proteasome subunit beta 11)
- PIGS (phosphatidylinositol glycan anchor biosynthesis class S)
- ZFAND2A (zinc finger AN1-type containing 2A)
- PIDD1 (p53-induced death domain protein 1)
- PSMD13 (proteasome 26S subunit, non-ATPase 13)
- PAAF1 (proteasomal ATPase associated factor 1)
- CASP8 (caspase 8)
- PSMB7 (proteasome 20S subunit beta 7)
- PSMD8 (proteasome 26S subunit, non-ATPase 8)
- PLAUR (plasminogen activator, urokinase receptor)
- SEC11B (SEC11 homolog B, signal peptidase complex subunit (pseudogene))
- PIGU (phosphatidylinositol glycan anchor biosynthesis class U)
- PSMD5 (proteasome 26S subunit, non-ATPase 5)
- CRADD (CARD and death domain containing adaptor protein)
- F7 (coagulation factor VII)
- F2 (coagulation factor II, thrombin)
- PSMB8 (proteasome 20S subunit beta 8)
- CASP3 (caspase 3)
- PSMA5 (proteasome 20S subunit alpha 5)
- UQCRC1 (ubiquinol-cytochrome c reductase core protein 1)
- COLEC10 (collectin subfamily member 10)
- IMMP2L (inner mitochondrial membrane peptidase subunit 2)
- FCN1 (ficolin 1)
- PSME1 (proteasome activator subunit 1)
- PSMC3 (proteasome 26S subunit, ATPase 3)
- SPCS3 (signal peptidase complex subunit 3)
- PSMD10 (proteasome 26S subunit, non-ATPase 10)
- PSMD1 (proteasome 26S subunit, non-ATPase 1)
- PTTG1 (PTTG1 regulator of sister chromatid separation, securin)
- PIGK (phosphatidylinositol glycan anchor biosynthesis class K)
- C3 (complement C3)
- COLEC11 (collectin subfamily member 11)
- CASP7 (caspase 7)
- CAPNS2 (calpain small subunit 2)
- CASP2 (caspase 2)
- F3 (coagulation factor III, tissue factor)
- MBL2 (mannose binding lectin 2)
- PSMA8 (proteasome 20S subunit alpha 8)
- ESPL1 (extra spindle pole bodies like 1, separase)
- F5 (coagulation factor V)
- PSMB2 (proteasome 20S subunit beta 2)
- HTRA2 (HtrA serine peptidase 2)
- CAPN2 (calpain 2)
- ADRM1 (ADRM1 26S proteasome ubiquitin receptor)
- PSMB6 (proteasome 20S subunit beta 6)
- SEC11A (SEC11 homolog A, signal peptidase complex subunit)
- PSMC6 (proteasome 26S subunit, ATPase 6)
- CASP1 (caspase 1)
- PSMD9 (proteasome 26S subunit, non-ATPase 9)
- PSMA1 (proteasome 20S subunit alpha 1)
- VCP (valosin containing protein)
- PSMA2 (proteasome 20S subunit alpha 2)
- IDE (insulin degrading enzyme)
- PSMB10 (proteasome 20S subunit beta 10)
- PSMB3 (proteasome 20S subunit beta 3)
- PSMC5 (proteasome 26S subunit, ATPase 5)
- SEC11C (SEC11 homolog C, signal peptidase complex subunit)
- PROC (protein C, inactivator of coagulation factors Va and VIIIa)
- CASP9 (caspase 9)
- FCN2 (ficolin 2)
- CAPNS1 (calpain small subunit 1)
- HSPB1 (heat shock protein family B (small) member 1)
- F9 (coagulation factor IX)
- PSMB9 (proteasome 20S subunit beta 9)
- THBD (thrombomodulin)
- ZFAND2B (zinc finger AN1-type containing 2B)
- PSMB4 (proteasome 20S subunit beta 4)
- IMMP1L (inner mitochondrial membrane peptidase subunit 1)
- MASP1 (MBL associated serine protease 1)
- F11 (coagulation factor XI)
- PSMD6 (proteasome 26S subunit, non-ATPase 6)
- PSMD12 (proteasome 26S subunit, non-ATPase 12)
- CFI (complement factor I)
- PSME3 (proteasome activator subunit 3)
- PSMB1 (proteasome 20S subunit beta 1)
- CFH (complement factor H)
- SPCS1 (signal peptidase complex subunit 1)
- PRICKLE1 (prickle planar cell polarity protein 1)
- PMPCA (peptidase, mitochondrial processing subunit alpha)
- PSMA7 (proteasome 20S subunit alpha 7)
- PSMB5 (proteasome 20S subunit beta 5)
- PMPCB (peptidase, mitochondrial processing subunit beta)
- PSMA6 (proteasome 20S subunit alpha 6)
- PSMD11 (proteasome 26S subunit, non-ATPase 11)
- UBR1 (ubiquitin protein ligase E3 component n-recognin 1)
- PSMC4 (proteasome 26S subunit, ATPase 4)
- FADD (Fas associated via death domain)
- CFLAR (CASP8 and FADD like apoptosis regulator)
- KLKB1 (kallikrein B1)
- PSMF1 (proteasome inhibitor subunit 1)
- UBQLN4 (ubiquilin 4)
- PIGT (phosphatidylinositol glycan anchor biosynthesis class T)
- SPCS2 (signal peptidase complex subunit 2)
- PSMD14 (proteasome 26S subunit, non-ATPase 14)
- F10 (coagulation factor X)

Set: GOCC_ENDOPEPTIDASE_COMPLEX
endopeptidase complex
Exact source: GO:1905369
